Organism: Homo sapiens
Source: CellMarker 2.0
Tissue: Skin
Condition: Extra-Mammary Paget’s Disease

Marker genes (1):
- KRT14 (keratin 14): experiment (PMID 32457396)

Cell type: Epithelial cell, Skin, Extra-Mammary Paget’s Disease
Cell Ontology: CL:0000066
Papers: The Msi1-mTOR pathway drives the pathogenesis of mammary and extramammary Paget's disease. Cell research 2020 (PMID 32457396)
